Phenotype: abnormal iron level
Species: Mus musculus
Database: Mouse Genome Informatics, Mammalian Phenotype annotations of single-gene genotypes
Description: any anomaly in the concentrations of the metallic element that normally occurs in the heme of hemoglobin, myoglobin, transferrin, ferritin, and iron-containing porphyrins and is an essential component of enzymes such as catalase, peroxidase, and various cytochromes
Identifier: MP:0001770
Parent terms: is a abnormal mineral level; is a abnormal iron homeostasis
Child terms with annotated genes: abnormal circulating iron level (169); abnormal liver iron level (37); abnormal spleen iron level (34); abnormal intestine iron level (6); abnormal heart iron level (7); abnormal kidney iron level (15); abnormal brain iron level (6); abnormal pancreas iron level (4); increased iron level (125); decreased iron level (97)

Genes whose perturbation gives this phenotype (23):
- Ireb2 (iron responsive element binding protein 2): Ireb2<tm1.1Eal>/Ireb2<tm1.1Eal> PMID:24896637
- Nfe2l2 (nuclear factor, erythroid derived 2, like 2): Nfe2l2<tm1Mym>/Nfe2l2<tm1Mym> PMID:15265007; Nfe2l2<tm1Mym>/Nfe2l2<+> PMID:15265007
- Trp53 (transformation related protein 53): Trp53<tm1Tyj>/Trp53<tm1Tyj> PMID:28747430; Trp53<tm1Tyj>/Trp53<+> PMID:28747430
- Abcb10 (ATP-binding cassette, sub-family B member 10): Abcb10<tm1.2Tafu>/Abcb10<tm1.2Tafu> PMID:24421385
- Hbb (hemoglobin beta chain complex): Hbb<tm1.1(HBG1,HBB*)Ryan>/Hbb<+> PMID:19098001
- Alas2 (aminolevulinic acid synthase 2, erythroid): Alas2<tm1Mym>/Y PMID:10562540
- Hjv (hemojuvelin BMP co-receptor): Hjv<tm1Nca>/Hjv<tm1Nca> PMID:16075059; Hjv<tm1Nca>/Hjv<tm1Nca> PMID:20200349
- Fdxr (ferredoxin reductase): Fdxr<tm1Xch>/Fdxr<tm1Xch> PMID:28747430; Fdxr<tm1Xch>/Fdxr<+> PMID:28747430
- Tet1 (tet methylcytosine dioxygenase 1): Tet1<tm1.1Gxu>/Tet1<tm1.1Gxu> PMID:33895792
- Gata1 (GATA binding protein 1): Gata1<tm1Mym>/Y PMID:10562540
- Il10 (interleukin 10): Il10<tm1Cgn>/Il10<tm1Cgn> PMID:8402911
- Slc48a1 (solute carrier family 48 (heme transporter), member 1): Slc48a1<em1Ih>/Slc48a1<em1Ih> PMID:31571584
- Prkag1 (protein kinase, AMP-activated, gamma 1 non-catalytic subunit): Prkag1<tm1.2Mfor>/Prkag1<tm1.2Mfor> PMID:20881209
- Zfp36l3 (zinc finger protein 36, C3H type-like 3): Zfp36l3<tm1Pjb>/Zfp36l3<tm1Pjb> PMID:26952984; Zfp36l3<tm1Pjb>/Y PMID:26952984
- Hmox2 (heme oxygenase 2): Hmox2<tm1Poss>/Hmox2<tm1Poss> PMID:9486970
- Tfrc (transferrin receptor): Tfrc<tm1Nca>/Tfrc<+> PMID:10192390
- Ttc7 (tetratricopeptide repeat domain 7): Ttc7<fsn>/Ttc7<fsn> PMID:15155459
- Heph (hephaestin): Heph<sla>/Y PMID:708646; Heph<sla>/Heph<sla> PMID:708646
- Hamp (hepcidin antimicrobial peptide): Hamp<tm2.1Svl>/Hamp<tm2.1Svl> PMID:24646470
- Hfe (homeostatic iron regulator): Hfe<tm2Nca>/Hfe<tm2Nca> PMID:10381492; Hfe<tm1.1Nca>/Hfe<tm1.1Nca> PMID:10381492; Hfe<tm1Gfn>/Hfe<tm1Gfn> PMID:20976594
- Fbxl5 (F-box and leucine-rich repeat protein 5): Fbxl5<tm1Kei>/Fbxl5<tm1Kei> PMID:21907140
- Cp (ceruloplasmin): Cp<tm1Hrs>/Cp<tm1Hrs> PMID:10485908
- Tmprss6 (transmembrane serine protease 6): Tmprss6<tm1Otin>/Tmprss6<tm1Otin> PMID:18523150; Tmprss6<tm1Dgen>/Tmprss6<tm1Dgen> PMID:20200349

Further genes annotated to more specific terms (196):
1700123O20Rik, Abca7, Abcg8, Acsf3, Adad1, Add2, Agl, Ank1, Anxa1, Ap2a2, Ap4m1, Apbb1ip, Apoo, Asxl1, Atp4a, B2m, Bach2, Bcs1l, Bhlhe40, Bmp6, Bola2, Btbd9, Bzw2, Cand2, Cblif,
Cbs, Cckbr, Ccnd2, Cebpb, Cenpo, Chn1, Clpp, Cmpk1, Ctsa, Cyb561, Cybrd1, Cyp19a1, Cyp7a1, Cyth4, Dip2a, Dpp9, Duoxa2, Epb41, Epb42, Epg5, Epo, Erfe, Ergic2, Exoc3l2, Exoc6,
F10, Faah, Faf1, Fam217b, Fancd2, Fbxo11, Fbxo7, Fnip1, Fnip2, Foxp3, Ftl1, Fto, Fxn, Gast, Gfap, Gimap6, Glmp, Gmds, Gnao1, Gpr146, Gprin1, Gria1, Grk6, Gt(ROSA)26Sor, Hamp2,
Hbb-b1, Hbs1l, Hexb, Hk1, Hmox1, Hnf4a, Hp, Hpx, Hyal2, Ipo11, Itsn1, Jak2, Jmjd8, Kcne2, Kcnn4, Klf1, Krt9, Lcn2, Ldlr, Lepr, Lonp1, Lrp1b, Lrrk1, Ltbp1, Ltf,
Macroh2a2, Man2a1, Mfsd2b, Myl4, Mzb1, Naaa, Ncf2, Ndfip2, Ndufa1, Nek11, Nek9, Neurl2, Nherf1, Nmnat3, Nptn, Nr0b1, Nub1, Odf1, Ogfod1, Otp, Parvb, Pcsk2, Pde10a, Pdyn, Pepd,
Picalm, Pitx3, Pklr, Pkp4, Plcz1, Polr2h, Prdx2, Prkab1, Prkcz, Prom2, Prrg2, Ptprd, Rad1, Rap2b, Rhag, Rhbg, Rhd, Rhot2, Rida, Rin3, Rln3, Rps6kl1, Sema3f, Sgsm1, Sidt2,
Slc11a2, Slc1a1, Slc25a28, Slc29a3, Slc30a10, Slc31a1, Slc38a10, Slc38a2, Slc39a2, Slc40a1, Slc46a1, Slc46a3, Slc7a2, Smoc1, Spic, Spta1, Sptb, Sptssb, Sst, Steap3, Susd6, Tamm41, Tcirg1, Tfr2, Tk1,
Tm6sf2, Tmed3, Tnip1, Tpo, Tppp, Trf, Trib1, Trim56, Tspan17, Ube3c, Umod, Uros, Wdr27, Wdr36, Wdr45, Wee2, Ywhab, Zfp69, Zfp961, Zfyve28, Zwilch
